# ZNF706

Organism: Homo sapiens
Source: miEAA, miRTarBase mature

microRNAs (10):
- hsa-miR-922
- hsa-miR-106b-5p
- hsa-miR-5197-3p
- hsa-miR-3908
- hsa-miR-298
- hsa-miR-20a-5p
- hsa-miR-3120-3p
- hsa-miR-3161
- hsa-miR-548v
- hsa-miR-93-5p
